Set: PMC7998595 F1
Species: Homo sapiens
Database: Enrichr library PFOCR Pathways 2023
Study: PMC7998595
Set type: genes read from a pathway figure of a published paper
Resource: https://pfocr.wikipathways.org/

Genes (20):
- AK1 (adenylate kinase 1)
- ATG12 (autophagy related 12)
- ATG13 (autophagy related 13)
- ATG16L1 (autophagy related 16 like 1)
- ATG5 (autophagy related 5)
- BCL2 (BCL2 apoptosis regulator)
- BECN1 (beclin 1)
- CAMKK2 (calcium/calmodulin dependent protein kinase kinase 2)
- FOXO1 (forkhead box O1)
- JMY (junction mediating and regulatory protein, p53 cofactor)
- MAK (male germ cell associated kinase)
- MAP3K7 (mitogen-activated protein kinase kinase kinase 7)
- MAPK1 (mitogen-activated protein kinase 1)
- MAPK14 (mitogen-activated protein kinase 14)
- MTOR (mechanistic target of rapamycin kinase)
- SQSTM1 (sequestosome 1)
- TFEB (transcription factor EB)
- TSC2 (TSC complex subunit 2)
- ULK1 (unc-51 like autophagy activating kinase 1)
- WHAMM (WASP homolog associated with actin, golgi membranes and microtubules)
